Structure: basal ganglia (part 4 of 5)
Species: Mus musculus
Database: Alliance of Genome Resources curated wild-type expression
Identifier: EMAPA:32673
Parent terms: part of telencephalon
Child terms with annotated genes: amygdala (2333); pallidum (984); claustrum (28)
Aspect: anatomical structure

Genes expressed here, continued:
- Galnt5: (TS28, RNA in situ) PMID:16602821
- S100a10: (TS28, RNA in situ) PMID:16602821
- Chst2: (TS22, RNA in situ) PMID:14681479
- Pde10a (phosphodiesterase 10A): (TS22, RNA in situ) PMID:14681479
- Cnot7: (TS28, western) PMID:21741365
- Nfix: (TS22, RNA in situ) PMID:14681479
- Rps6ka1 (ribosomal protein S6 kinase A1): (TS28, RNA in situ) PMID:16602821
- Acot1: (TS22, RNA in situ) PMID:14681479
- Comt: (TS22, RNA in situ) PMID:14681479; (TS28, RT-PCR) PMID:14614146; 2 more
- Pofut3: (TS28, RNA in situ) PMID:16602821
- Pik3r1: (TS22, RNA in situ) PMID:14681479; (TS28, RNA in situ) PMID:16602821
- Nudc (nudC nuclear distribution protein): (TS22, RNA in situ) PMID:14681479
- Ndufa6: (TS22, RNA in situ) PMID:14681479
- Bdnf: (TS28, RNA in situ) PMID:16602821; (TS22, RNA in situ) PMID:14681479
- Cnot1: (TS28, western) PMID:21741365; (TS28, RNA in situ) PMID:16602821; 1 more
- Crxos: (TS28, RNA in situ) PMID:16602821
- Agap1: (TS28, RNA in situ) PMID:16602821
- Nt5c2: (TS22, RNA in situ) PMID:14681479
- Astn2: (TS28, RNA in situ) PMID:16602821
- Ccr9: (TS28, RNA in situ) PMID:16602821
- B4galt6 (UDP-Gal:betaGlcNAc beta 1,4-galactosyltransferase, polypeptide 6): (TS22, RNA in situ) PMID:14681479
- Cxcl9: (TS28, RNA in situ) PMID:16602821
- Pi4k2a: (TS22, RNA in situ) PMID:14681479
- Hexb: (TS22, RNA in situ) PMID:14681479
- Pex14: (TS22, RNA in situ) PMID:14681479
- Ogt: (TS22, RNA in situ) PMID:14681479
- Igfbpl1: (TS22, RNA in situ) PMID:14681479; (TS22, RNA in situ) PMID:17175204; 1 more
- Cacng1: (TS28, RNA in situ) PMID:16602821
- Cort: (TS28, RNA in situ) PMID:16602821
- Cnot3: (TS28, western) PMID:21741365
- Chrm4: (TS22, RNA in situ) PMID:14681479; (TS28, RNA in situ) PMID:16602821
- Son (Son DNA binding protein): (TS22, RNA in situ) PMID:14681479
- Arhgef7: (TS28, RNA in situ) PMID:16602821
- Hnrnph3: (TS28, RNA in situ) PMID:16602821
- Htr2c: (TS28, RNA in situ) PMID:16602821
- Hes6: (TS28, RNA in situ) PMID:16602821; (TS22, RNA in situ) PMID:14681479
- Vamp2: (TS22, RNA in situ) PMID:14681479; (TS28, RNA in situ) PMID:16602821
- Dock3: (TS28, RNA in situ) PMID:16602821
- Kdm6b: (TS24, RNA in situ) PMID:23103168
- Dpf1: (TS28, RNA in situ) PMID:16602821; (TS22, RNA in situ) PMID:14681479
- Atm: (TS28, RNA in situ) PMID:16602821; (TS22, RNA in situ) PMID:14681479
- Ccr7: (TS28, RNA in situ) PMID:16602821
- Pak4: (TS22, RNA in situ) PMID:14681479
- Tmem109: (TS28, RNA in situ) PMID:16602821
- Pabpn1: (TS28, RNA in situ) PMID:16602821
- Trib1: (TS28, RNA in situ) PMID:16602821
- Gstm7: (TS28, RNA in situ) PMID:16602821; (TS22, RNA in situ) PMID:14681479
- Igf2: (TS22, RNA in situ) PMID:14681479
- Kifc2: (TS22, RNA in situ) PMID:14681479
- Dusp14: (TS22, RNA in situ) PMID:14681479; (TS28, RNA in situ) PMID:16602821
- Ppa1: (TS22, RNA in situ) PMID:14681479
- Ltk: (TS23, RNA in situ) PMID:37291945
- Dgkz: (TS22, RNA in situ) PMID:14681479
- Lynx1 (Ly6/neurotoxin 1): (TS28, RNA in situ) PMID:16602821; (TS22, RNA in situ) PMID:14681479
- Inpp4b: (TS22, RNA in situ) PMID:14681479
- mt-Nd5: (TS28, RNA in situ) PMID:16602821
- Ctps2: (TS22, RNA in situ) PMID:14681479
- Jag1: (TS28, RNA in situ) PMID:16602821
- Mbd1: (TS28, RNA in situ) PMID:16602821
- Map3k12: (TS22, RNA in situ) PMID:14681479
- Agtpbp1: (TS28, RNA in situ) PMID:16602821
- Ddc: (TS22, RNA in situ) PMID:14681479
- Akap9: (TS28, RNA in situ) PMID:16602821
- Yars1: (TS22, RNA in situ) PMID:14681479
- Smpd2: (TS22, RNA in situ) PMID:14681479
- Atp5f1c: (TS22, RNA in situ) PMID:14681479
- Rptor: (TS28, RNA in situ) PMID:16602821
- Gpr101: (TS22, RNA in situ) PMID:14681479
- Lzts3: (TS28, RNA in situ) PMID:16602821
- Spock3: (TS28, RNA in situ) PMID:16602821
- Kpna4: (TS22, RNA in situ) PMID:14681479
- Mecom: (TS22, RNA in situ) PMID:14681479
- Pla2g4c: (TS28, RNA in situ) PMID:16602821
- Igdcc3 (immunoglobulin superfamily, DCC subclass, member 3): (TS28, RNA in situ) PMID:16602821
- Akap8: (TS28, RNA in situ) PMID:16602821; (TS22, RNA in situ) PMID:14681479
- Ogdh: (TS22, RNA in situ) PMID:14681479
- Chaf1b: (TS22, RNA in situ) PMID:14681479
- Actc1: (TS22, RNA in situ) PMID:14681479; (TS28, RNA in situ) PMID:16602821
- Akap12: (TS28, RNA in situ) PMID:16602821
- Tm7sf3: (TS22, RNA in situ) PMID:14681479
- Sema6a: (TS26, RNA in situ) PMID:9204478
- Nf2: (TS22, RNA in situ) PMID:14681479
- Prkcz: (TS22, RNA in situ) PMID:14681479; (TS28, RNA in situ) PMID:16602821
- Bcl6: (TS28, RNA in situ) PMID:16602821
- Echs1 (enoyl Coenzyme A hydratase, short chain, 1, mitochondrial): (TS22, RNA in situ) PMID:14681479
- Slco1c1: (TS28, RNA in situ) PMID:16602821
- Tceanc2: (TS28, RNA in situ) PMID:16602821
- Epha5 (Eph receptor A5): (TS25, RNA in situ) PMID:9221918; (TS27, knock-in reporter) PMID:19326470; 1 more
- Vax1: (TS22, RNA in situ) PMID:14681479
- Dkk4: (TS22, RNA in situ) PMID:14681479
- Sox4: (TS22, RNA in situ) PMID:14681479
- Gstt1: (TS22, RNA in situ) PMID:14681479
- Tspo: (TS28, RNA in situ) PMID:16602821
- Elavl1: (TS28, RNA in situ) PMID:16602821
- Hibadh: (TS28, RNA in situ) PMID:16602821
- Sema4b: (TS28, RNA in situ) PMID:16602821
- Gpr6: (TS28, RNA in situ) PMID:16602821
- Traf4: (TS22, RNA in situ) PMID:14681479
- St8sia1: (TS22, RNA in situ) PMID:14681479
- Cmas: (TS22, RNA in situ) PMID:14681479
- Pfkfb4: (TS22, RNA in situ) PMID:14681479; (TS28, RNA in situ) PMID:16602821
- Dlg3: (TS28, RNA in situ) PMID:16602821
- Atf7: (TS28, RNA in situ) PMID:16602821
- Gstp2: (TS22, RNA in situ) PMID:14681479
- Qars1: (TS22, RNA in situ) PMID:14681479
- Mrpl58: (TS28, RNA in situ) PMID:16602821
- Vdac2 (voltage-dependent anion channel 2): (TS22, RNA in situ) PMID:14681479
- F2rl3: (TS28, RNA in situ) PMID:16602821
- Eef1a2: (TS28, RNA in situ) PMID:16602821
- Ddx5: (TS22, RNA in situ) PMID:14681479
- Ctnna1: (TS22, RNA in situ) PMID:14681479
- Phip: (TS28, RNA in situ) PMID:16602821
- Sim1: (TS28, RNA in situ) PMID:16602821
- Htr1f: (TS28, RNA in situ) PMID:16602821
- Etv1: (TS28, RNA in situ) PMID:16602821
- Arpc1a: (TS28, RNA in situ) PMID:16602821
- Mxd1: (TS22, RNA in situ) PMID:14681479
- Impdh2: (TS22, RNA in situ) PMID:14681479
- Tph2: (TS28, RNA in situ) PMID:16602821
- Tango2: (TS28, RT-PCR) PMID:14614146
- Cybrd1: (TS28, RNA in situ) PMID:16602821
- Acat2: (TS22, RNA in situ) PMID:14681479
- Dnajb1 (DnaJ heat shock protein family (Hsp40) member B1): (TS28, RNA in situ) PMID:16602821
- Lamc1: (TS22, RNA in situ) PMID:14681479; (TS28, RNA in situ) PMID:16602821
- Dok4: (TS28, RNA in situ) PMID:16602821
- Trappc10: (TS22, RNA in situ) PMID:14681479
- Maob: (TS28, RNA in situ) PMID:16602821
- Gm20186: (TS22, RNA in situ) PMID:14681479
- Ccna2: (TS28, RNA in situ) PMID:16602821; (TS22, RNA in situ) PMID:14681479
- Rxrg (retinoid X receptor gamma): (TS26, RNA in situ) PMID:30635555; (TS22, RNA in situ) PMID:14681479
- BC031181: (TS28, RNA in situ) PMID:16602821
- Cntf: (TS22, RNA in situ) PMID:14681479
- Nae1: (TS28, RNA in situ) PMID:16602821
- Ttyh1: (TS22, RNA in situ) PMID:14681479
- Aldoc: (TS22, RNA in situ) PMID:14681479; (TS28, RNA in situ) PMID:16602821
- Atg7: (TS28, RNA in situ) PMID:16602821
- Foxa2: (TS28, RNA in situ) PMID:16602821
- Klk1b4: (TS28, RNA in situ) PMID:16602821
- Fkbp3: (TS22, RNA in situ) PMID:14681479
- Pds5b: (TS22, RNA in situ) PMID:14681479
- Bach1: (TS22, RNA in situ) PMID:14681479
- Stag1 (STAG1 cohesin complex component): (TS22, RNA in situ) PMID:14681479
- Med1: (TS28, RNA in situ) PMID:16602821
- Ppp6c: (TS28, RNA in situ) PMID:16602821
- Ccl4: (TS28, RNA in situ) PMID:16602821
- Cacng6: (TS28, RNA in situ) PMID:16602821
- Pafah1b1: (TS22, RNA in situ) PMID:14681479; (TS28, RNA in situ) PMID:16602821
- Galnt7: (TS22, RNA in situ) PMID:14681479
- Ptbp2: (TS22, RNA in situ) PMID:14681479
- Llgl1: (TS22, RNA in situ) PMID:14681479
- Jun (Jun proto-oncogene, AP-1 transcription factor subunit): (TS22, RNA in situ) PMID:14681479
- Hmgcs1: (TS22, RNA in situ) PMID:14681479
- Aff3: (TS22, RNA in situ) PMID:14681479; (TS28, RNA in situ) PMID:16602821
- Bmp1: (TS28, RNA in situ) PMID:16602821
- Pde7b: (TS22, RNA in situ) PMID:14681479; (TS28, RNA in situ) PMID:16602821
- Csnk1g1: (TS28, RNA in situ) PMID:16602821
- Pde1a: (TS22, RNA in situ) PMID:14681479
- Sgk3: (TS22, RNA in situ) PMID:14681479
- Pole: (TS22, RNA in situ) PMID:14681479
- Fyco1: (TS28, RNA in situ) PMID:16602821
- Ptn: (TS28, RNA in situ) PMID:16602821
- Zfhx3 (zinc finger homeobox 3): (TS28, RNA in situ) PMID:16602821
- Lap3: (TS22, RNA in situ) PMID:14681479
- Atp5pd (ATP synthase peripheral stalk subunit d): (TS22, RNA in situ) PMID:14681479
- Ppp1r16b: (TS28, RNA in situ) PMID:16602821
- Baalc: (TS28, RNA in situ) PMID:16602821
- Plk1: (TS22, RNA in situ) PMID:14681479
- Naxe: (TS28, RNA in situ) PMID:16602821
- Atg16l1: (TS28, RNA in situ) PMID:16602821
- Ccdc91 (coiled-coil domain containing 91): (TS28, RNA in situ) PMID:16602821
- Ptgis: (TS22, RNA in situ) PMID:14681479
- Enoph1: (TS22, RNA in situ) PMID:14681479
- Stat5a: (TS28, RNA in situ) PMID:16602821
- Nck2: (TS28, RNA in situ) PMID:16602821
- Foxn4: (TS28, RNA in situ) PMID:16602821
- Bmpr1b: (TS28, RNA in situ) PMID:16602821
- Dtnbp1: (TS28, RNA in situ) PMID:16602821
- Tecr: (TS22, RNA in situ) PMID:14681479
- Cacng3 (calcium channel, voltage-dependent, gamma subunit 3): (TS28, RNA in situ) PMID:16602821
- Ube3b (ubiquitin protein ligase E3B): (TS22, RNA in situ) PMID:14681479
- Dvl2: (TS28, RNA in situ) PMID:16602821
- Klf13: (TS22, RNA in situ) PMID:14681479
- Plpp1 (phospholipid phosphatase 1): (TS22, RNA in situ) PMID:14681479
- Gmpr2: (TS22, RNA in situ) PMID:14681479
- Gstp1: (TS22, RNA in situ) PMID:14681479; (TS28, RNA in situ) PMID:16602821
- Ahctf1: (TS28, RNA in situ) PMID:16602821
- Rrm2: (TS22, RNA in situ) PMID:14681479
- E4f1: (TS22, RNA in situ) PMID:14681479
- Trmt2a: (TS28, RT-PCR) PMID:14614146
- Cnmd: (TS28, RNA in situ) PMID:16602821
- Olig1: (TS28, RNA in situ) PMID:16602821
- Tmed4: (TS28, RNA in situ) PMID:16602821
- Khk: (TS28, RNA in situ) PMID:16602821
- Dhh: (TS28, RNA in situ) PMID:16602821
- Slc35f2: (TS22, RNA in situ) PMID:14681479
- Ctnnd1: (TS28, RNA in situ) PMID:16602821
- Fgf12: (TS22, RNA in situ) PMID:14681479
- Slc6a1: (TS22, RNA in situ) PMID:14681479
- Kif5b: (TS22, RNA in situ) PMID:14681479
- Manf: (TS28, RNA in situ) PMID:16602821
- Zbtb20: (TS28, RNA in situ) PMID:16602821; (TS22, RNA in situ) PMID:14681479
- Pou3f2: (TS22, RNA in situ) PMID:14681479
- E2f6: (TS28, RT-PCR) PMID:14614146; (TS22, RNA in situ) PMID:14681479
- Rars1: (TS22, RNA in situ) PMID:14681479
- Atp2b3: (TS22, RNA in situ) PMID:14681479
- Pnrc1: (TS22, RNA in situ) PMID:14681479
- Crygb: (TS28, RNA in situ) PMID:16602821
- Fmod: (TS28, RNA in situ) PMID:16602821
- Arl4c: (TS28, RNA in situ) PMID:16602821
- Plcb1: (TS22, RNA in situ) PMID:14681479
- Spag5: (TS22, RNA in situ) PMID:14681479
- Mbd3: (TS28, RNA in situ) PMID:16602821
- Dgcr6: (TS28, RNA in situ) PMID:16602821; (TS28, RT-PCR) PMID:14614146
- Idh3b: (TS22, RNA in situ) PMID:14681479
- Cables1 (CDK5 and Abl enzyme substrate 1): (TS28, RNA in situ) PMID:16602821
- Atp6v1g2: (TS22, RNA in situ) PMID:14681479
- Nudt2: (TS22, RNA in situ) PMID:14681479
- Impa1: (TS22, RNA in situ) PMID:14681479
- Mthfd1l: (TS22, RNA in situ) PMID:14681479
- Cited2: (TS22, RNA in situ) PMID:14681479
- Trib3: (TS28, RNA in situ) PMID:16602821
- Hk2: (TS22, RNA in situ) PMID:14681479
- Hlf: (TS22, RNA in situ) PMID:14681479
- Lrrc4: (TS28, RNA in situ) PMID:16602821
- Pdgfra: (TS22, RNA in situ) PMID:14681479
- Hoxa2: (TS22, RNA in situ) PMID:14681479
- Ca8: (TS28, RNA in situ) PMID:16602821; (TS22, RNA in situ) PMID:14681479
- Atr: (TS28, RNA in situ) PMID:16602821
- Enpp1: (TS28, RNA in situ) PMID:16602821
- Prune1: (TS28, RNA in situ) PMID:16602821
- Inmt: (TS22, RNA in situ) PMID:14681479
- Eif2b3: (TS28, RNA in situ) PMID:16602821
- Psap: (TS22, RNA in situ) PMID:14681479
- Cpd: (TS22, RNA in situ) PMID:14681479
- Wnt10b: (TS22, RNA in situ) PMID:14681479
- Zhx3: (TS22, RNA in situ) PMID:14681479
- Pdzk1ip1: (TS28, RNA in situ) PMID:16602821
- Sgo2a (shugoshin 2A): (TS22, RNA in situ) PMID:14681479
- Plcl2: (TS22, RNA in situ) PMID:14681479
- Galnt1: (TS22, RNA in situ) PMID:14681479; (TS28, RNA in situ) PMID:16602821
- Zeb2: (TS22, RNA in situ) PMID:14681479
- Dlg1: (TS28, RNA in situ) PMID:16602821; (TS26, RNA in situ) PMID:18618587
- Tgtp1: (TS22, RNA in situ) PMID:14681479
- Fgfrl1 (fibroblast growth factor receptor-like 1): (TS28, RNA in situ) PMID:16602821
- Slc4a8: (TS22, RNA in situ) PMID:14681479
- Bsn: (TS28, RNA in situ) PMID:16602821
- Lrpap1: (TS28, RNA in situ) PMID:16602821
- Cux1: (TS28, RNA in situ) PMID:16602821; (TS22, RNA in situ) PMID:14681479
- Ldhc: (TS22, RNA in situ) PMID:14681479
- Septin6: (TS28, RNA in situ) PMID:16602821
- Slc8a1: (TS22, RNA in situ) PMID:14681479
- Hap1: (TS22, RNA in situ) PMID:10713390; (TS22, RNA in situ) PMID:14681479
- Lrp10: (TS28, RNA in situ) PMID:16602821
- Mobp: (TS28, RNA in situ) PMID:16602821
- Dap3: (TS28, RNA in situ) PMID:16602821
- Amy1: (TS22, RNA in situ) PMID:14681479
- Nlrp3: (TS28, RNA in situ) PMID:16602821
- Dynlrb1: (TS28, RNA in situ) PMID:16602821
- Cox4i2: (TS22, RNA in situ) PMID:14681479
- Hars1: (TS22, RNA in situ) PMID:14681479
- Adarb1: (TS28, RNA in situ) PMID:16602821
- H2-Aa: (TS28, RNA in situ) PMID:16602821
- Ddr1: (TS28, RNA in situ) PMID:16602821
- Ghitm: (TS22, RNA in situ) PMID:14681479
- Egfr: (TS28, RNA in situ) PMID:16602821
- Ackr2: (TS28, RNA in situ) PMID:16602821
- Mapkbp1: (TS22, RNA in situ) PMID:14681479; (TS28, RNA in situ) PMID:16602821
- Qrfprl: (TS22, RNA in situ) PMID:14681479
- Fam222b: (TS28, RNA in situ) PMID:16602821
- Msx1: (TS28, RNA in situ) PMID:16602821
- Slc30a1: (TS22, RNA in situ) PMID:14681479
- Sdhb: (TS22, RNA in situ) PMID:14681479
- Arpc1b (actin related protein 2/3 complex, subunit 1B): (TS28, RNA in situ) PMID:16602821
- Cdh4 (cadherin 4): (TS22, RNA in situ) PMID:14681479; (TS28, RNA in situ) PMID:16602821
- Lig1: (TS22, RNA in situ) PMID:14681479
- Dpf3: (TS28, RNA in situ) PMID:16602821
- Papss1: (TS22, RNA in situ) PMID:14681479
- Smpd1: (TS22, RNA in situ) PMID:14681479
- Pi4ka (phosphatidylinositol 4-kinase alpha): (TS22, RNA in situ) PMID:14681479
- Nr2f6 (nuclear receptor subfamily 2, group F, member 6): (TS22, RNA in situ) PMID:14681479; (TS28, RNA in situ) PMID:16602821
- Gsx2: (TS22, immunohistochemistry) PMID:12764040
- Pnck: (TS22, RNA in situ) PMID:14681479
- Acp2: (TS28, RNA in situ) PMID:16602821
- 9630010G10Rik: (TS28, RNA in situ) PMID:16602821
- Slc2a3: (TS28, RNA in situ) PMID:16602821
- Htr1b: (TS28, RNA in situ) PMID:16602821
- Plpp3 (phospholipid phosphatase 3): (TS22, RNA in situ) PMID:14681479
- Rbp4: (TS28, RNA in situ) PMID:16602821
- Prc1 (protein regulator of cytokinesis 1): (TS22, RNA in situ) PMID:14681479
- Taf3: (TS22, RNA in situ) PMID:14681479
- Slc41a3: (TS22, RNA in situ) PMID:14681479
- Cbln4: (TS28, RNA in situ) PMID:16602821
- Ldha: (TS22, RNA in situ) PMID:14681479
- B3gnt2: (TS22, RNA in situ) PMID:14681479
- Sema7a: (TS28, RNA in situ) PMID:16602821; (TS22, RNA in situ) PMID:14681479
- Nr2e1: (TS22, RNA in situ) PMID:14681479
- A2m: (TS28, RNA in situ) PMID:16602821
- Inpp5j: (TS22, RNA in situ) PMID:14681479
- Ckmt1: (TS22, RNA in situ) PMID:14681479; (TS28, RNA in situ) PMID:16602821
- Syt13: (TS22, RNA in situ) PMID:14681479
- Uncx: (TS22, RNA in situ) PMID:14681479; (TS28, RNA in situ) PMID:16602821
- Bambi (BMP and activin membrane-bound inhibitor): (TS22, RNA in situ) PMID:14681479
- Trim25: (TS22, RNA in situ) PMID:14681479
- Rapsn: (TS28, RNA in situ) PMID:16602821
- Gli3: (TS28, RNA in situ) PMID:16602821; (TS22, RNA in situ) PMID:14681479
- Fam193b (family with sequence similarity 193, member B): (TS28, RNA in situ) PMID:16602821
- Pkia (protein kinase inhibitor, alpha): (TS22, RNA in situ) PMID:14681479
- Ndst3: (TS28, RNA in situ) PMID:16602821
- F2rl2: (TS28, RNA in situ) PMID:16602821
- Atp9a: (TS28, RNA in situ) PMID:16602821
- Akap1: (TS24, RNA in situ) PMID:9065479
- Sertad4b: (TS22, RNA in situ) PMID:14681479
- Slc9a8: (TS22, RNA in situ) PMID:14681479
- Prnp (prion protein): (TS28, RNA in situ) PMID:16602821
- Ackr1: (TS28, RNA in situ) PMID:16602821
- Asah1: (TS28, RNA in situ) PMID:16602821; (TS22, RNA in situ) PMID:14681479
- Bptf: (TS28, RNA in situ) PMID:16602821
- Aco1: (TS22, RNA in situ) PMID:14681479
- Sfswap: (TS28, RNA in situ) PMID:16602821
- Suv39h2 (suppressor of variegation 3-9 2): (TS22, RNA in situ) PMID:14681479
- Ctps1: (TS22, RNA in situ) PMID:14681479
- Comtd1: (TS22, RNA in situ) PMID:14681479
- Scd1: (TS22, RNA in situ) PMID:14681479
- Ext2: (TS28, RNA in situ) PMID:16602821; (TS22, RNA in situ) PMID:14681479
- Acad9: (TS22, RNA in situ) PMID:14681479
- Gna13: (TS28, RNA in situ) PMID:16602821
- Mndal: (TS28, RNA in situ) PMID:16602821
- Akap8l: (TS28, RNA in situ) PMID:16602821
- Adcy5: (TS22, RNA in situ) PMID:14681479
- Mdh2: (TS22, RNA in situ) PMID:14681479
- Bcr: (TS28, RT-PCR) PMID:14614146
- Txnrd2: (TS28, RT-PCR) PMID:14614146
- Zfp516: (TS22, RNA in situ) PMID:14681479
- Akap10: (TS28, RNA in situ) PMID:16602821
- Ppp6r2: (TS28, RNA in situ) PMID:16602821
- Pcyt1b: (TS28, RNA in situ) PMID:16602821; (TS22, RNA in situ) PMID:14681479
- Zfp788: (TS22, RNA in situ) PMID:14681479
- Rnf11: (TS22, RNA in situ) PMID:14681479
- Rnf130: (TS28, RNA in situ) PMID:16602821
- St6galnac5: (TS22, RNA in situ) PMID:14681479
- Dab2: (TS28, RNA in situ) PMID:16602821
- Mfap2: (TS28, RNA in situ) PMID:16602821
- Babam2 (BRISC and BRCA1 A complex member 2): (TS28, RNA in situ) PMID:16602821
- Cdh22 (cadherin 22): (TS28, RNA in situ) PMID:16602821
- Herc3: (TS28, RNA in situ) PMID:16602821
- Pmm2: (TS22, RNA in situ) PMID:14681479
- Maz: (TS22, RNA in situ) PMID:14681479
- Auts2: (TS22, RNA in situ) PMID:14681479
- Adra2b: (TS28, RNA in situ) PMID:16602821
- Stx4a: (TS28, RNA in situ) PMID:16602821
- Adrb3: (TS28, RNA in situ) PMID:16602821
- Hdac1: (TS28, RNA in situ) PMID:16602821
- Oosp2: (TS28, RNA in situ) PMID:16602821
- Epha1: (TS28, RNA in situ) PMID:16602821
- BC005537: (TS28, RNA in situ) PMID:16602821
- Pik3r3: (TS22, RNA in situ) PMID:14681479
- Bhlhe22: (TS22, RNA in situ) PMID:14681479
- Pabir2: (TS28, RNA in situ) PMID:16602821
- Lamb3: (TS28, RNA in situ) PMID:16602821
- Trim9 (tripartite motif-containing 9): (TS22, RNA in situ) PMID:14681479; (TS28, RNA in situ) PMID:16602821
- Atp1a2 (ATPase, Na+/K+ transporting, alpha 2 polypeptide): (TS22, RNA in situ) PMID:14681479; (TS28, RNA in situ) PMID:16602821
- Gsc2: (TS28, RNA in situ) PMID:16602821
- Amigo1: (TS28, RNA in situ) PMID:16602821
- Cx3cl1: (TS28, RNA in situ) PMID:16602821
- Pitpnc1: (TS28, RNA in situ) PMID:16602821
- Iars1: (TS22, RNA in situ) PMID:14681479
- Itgb1: (TS28, RNA in situ) PMID:16602821
- Sat1: (TS22, RNA in situ) PMID:14681479
- Klk8: (TS28, RNA in situ) PMID:16602821
- Uqcrc2: (TS22, RNA in situ) PMID:14681479
- Mis18a: (TS22, RNA in situ) PMID:14681479
- Pip5k1c: (TS22, RNA in situ) PMID:14681479
- Ncoa6: (TS28, RNA in situ) PMID:16602821; (TS22, RNA in situ) PMID:14681479
- Acadsb: (TS22, RNA in situ) PMID:14681479
- Gas1: (TS28, RNA in situ) PMID:16602821; (TS22, RNA in situ) PMID:14681479
- Scrt2: (TS28, RNA in situ) PMID:16602821
- Tmem176b: (TS22, RNA in situ) PMID:14681479
- Mm2pr: (TS28, RNA in situ) PMID:16602821
- Nr2f2: (TS22, RNA in situ) PMID:14681479; (TS28, RNA in situ) PMID:16602821
- Bmp15: (TS28, RNA in situ) PMID:16602821
- Lmo1: (TS22, RNA in situ) PMID:14681479
- 9130024F11Rik: (TS22, RNA in situ) PMID:14681479
- Dusp11: (TS28, RNA in situ) PMID:16602821
- Eps8 (EGFR pathway substrate 8): (TS28, RNA in situ) PMID:16602821
- Casp6: (TS28, RNA in situ) PMID:16602821
- Septin7: (TS22, RNA in situ) PMID:14681479
- Dlst: (TS22, RNA in situ) PMID:14681479
- Golga4: (TS22, RNA in situ) PMID:14681479
- Foxp3: (TS28, RNA in situ) PMID:16602821
- Vcan: (TS28, RNA in situ) PMID:16602821
- Ephb1: (TS28, RNA in situ) PMID:16602821; (TS22, RNA in situ) PMID:14681479
- Ptprk: (TS28, RNA in situ) PMID:16602821
- Trim5: (TS28, RNA in situ) PMID:16602821
- Pfkp: (TS22, RNA in situ) PMID:14681479
- Cdk5r1: (TS28, RNA in situ) PMID:16602821; (TS22, RNA in situ) PMID:14681479
- Prdx1 (peroxiredoxin 1): (TS22, RNA in situ) PMID:14681479
- Rexo1: (TS28, RNA in situ) PMID:16602821
- Os9: (TS22, RNA in situ) PMID:14681479
- Tab2: (TS22, RNA in situ) PMID:14681479
- Hdc: (TS22, RNA in situ) PMID:14681479
- Hspb7: (TS22, RNA in situ) PMID:14681479
- Nedd8: (TS28, RNA in situ) PMID:16602821
- Cyp19a1: (TS28, RNA in situ) PMID:16602821
- Bcat1: (TS22, RNA in situ) PMID:14681479
- Otp: (TS22, RNA in situ) PMID:14681479
- Slc22a17: (TS22, RNA in situ) PMID:14681479; (TS28, RNA in situ) PMID:16602821
- Ache: (TS22, RNA in situ) PMID:14681479
- Dnmt3l (DNA methyltransferase 3-like): (TS22, RNA in situ) PMID:14681479
- Luc7l3: (TS28, RNA in situ) PMID:16602821
- Abl1: (TS22, RNA in situ) PMID:14681479
- Klc1: (TS28, RNA in situ) PMID:16602821
- Lipg (lipase G, endothelial type): (TS22, RNA in situ) PMID:14681479
- Fbln5: (TS28, RNA in situ) PMID:16602821
- Bmp7 (bone morphogenetic protein 7): (TS28, RNA in situ) PMID:16602821
- Csrp1: (TS22, RNA in situ) PMID:14681479
- Irak4: (TS28, RNA in situ) PMID:16602821
- Resp18: (TS28, RNA in situ) PMID:16602821
- Rbfox3: (TS28, RNA in situ) PMID:16602821
- Tenm1: (TS22, RNA in situ) PMID:14681479
- Ccnd1: (TS28, RNA in situ) PMID:16602821
- Pip4k2a: (TS22, RNA in situ) PMID:14681479
- Dio3: (TS22, RNA in situ) PMID:14681479
- Gnaq: (TS28, RNA in situ) PMID:16602821
- Cxcl1: (TS28, RNA in situ) PMID:16602821
- Slc5a3: (TS22, RNA in situ) PMID:14681479
- Trpv6: (TS28, RNA in situ) PMID:16602821
- Fdft1: (TS22, RNA in situ) PMID:14681479
- Pcca: (TS22, RNA in situ) PMID:14681479
- S1pr4 (sphingosine-1-phosphate receptor 4): (TS28, RNA in situ) PMID:16602821
- Slc45a4: (TS28, RNA in situ) PMID:16602821
- Evx1: (TS28, RNA in situ) PMID:16602821
- Smad5: (TS22, RNA in situ) PMID:14681479
- Notch4: (TS28, RNA in situ) PMID:16602821
- Slc6a4 (solute carrier family 6 (neurotransmitter transporter, serotonin), member 4): (TS28, RNA in situ) PMID:16602821
- Hira: (TS28, RNA in situ) PMID:16602821; (TS28, immunohistochemistry) PMID:14614146; 1 more
- Gpx6: (TS22, RNA in situ) PMID:14681479
- Gnb1l: (TS28, RT-PCR) PMID:14614146
- Ccr4: (TS28, RNA in situ) PMID:16602821
- Scaf4: (TS22, RNA in situ) PMID:14681479
- Fgf13: (TS22, RNA in situ) PMID:14681479
- Psmg1: (TS28, RNA in situ) PMID:16602821
- Etfdh: (TS22, RNA in situ) PMID:14681479
- Sox5: (TS22, RNA in situ) PMID:14681479
- Lrp6: (TS22, RNA in situ) PMID:14681479
- Dusp6: (TS28, RNA in situ) PMID:16602821
- Kif4: (TS22, RNA in situ) PMID:14681479
- Birc5: (TS22, RNA in situ) PMID:14681479
- Nme1: (TS22, RNA in situ) PMID:14681479
- Myc: (TS28, RNA in situ) PMID:16602821
- BC006965: (TS28, RNA in situ) PMID:16602821
- Gabrg2: (TS28, RNA in situ) PMID:16602821
- Pgm2l1: (TS22, RNA in situ) PMID:14681479
- Foxg1: (TS28, RNA in situ) PMID:16602821
- Mansc1: (TS22, RNA in situ) PMID:14681479
- Nr4a2: (TS28, RNA in situ) PMID:16602821; (TS22, RNA in situ) PMID:14681479
- Ptch2: (TS28, RNA in situ) PMID:16602821
- Extl3: (TS22, RNA in situ) PMID:14681479; (TS28, RNA in situ) PMID:15246697
- Sox2: (TS22, RNA in situ) PMID:14681479
- Epcam: (TS28, RNA in situ) PMID:16602821; (TS22, RNA in situ) PMID:14681479
- Acss1: (TS22, RNA in situ) PMID:14681479
- Pcdhg: (TS22, RNA in situ) PMID:14681479
- Pink1: (TS22, RNA in situ) PMID:14681479
- Cacng5: (TS28, RNA in situ) PMID:16602821
- Ndufa10: (TS22, RNA in situ) PMID:14681479
- Gpr37: (TS28, RNA in situ) PMID:16602821
- Gas5: (TS22, RNA in situ) PMID:14681479
- 4833439L19Rik: (TS28, RNA in situ) PMID:16602821
- Dnmt3b (DNA methyltransferase 3B): (TS22, RNA in situ) PMID:14681479
- Cadps (Ca2+-dependent secretion activator): (TS28, RNA in situ) PMID:16602821
- Dusp3 (dual specificity phosphatase 3 (vaccinia virus phosphatase VH1-related)): (TS28, RNA in situ) PMID:16602821
- Rad21: (TS22, RNA in situ) PMID:14681479
- Fads1: (TS22, RNA in situ) PMID:14681479
- Hmbs: (TS22, RNA in situ) PMID:14681479
- Dmtf1: (TS28, RNA in situ) PMID:16602821
- Insig2: (TS28, RNA in situ) PMID:16602821
- Cd247: (TS28, RNA in situ) PMID:16602821
- Tmem33: (TS28, RNA in situ) PMID:16602821
- Slc1a5: (TS22, RNA in situ) PMID:14681479
- Atp1b3: (TS28, RNA in situ) PMID:16602821
- Plp2: (TS28, RNA in situ) PMID:16602821
- Pgk1 (phosphoglycerate kinase 1): (TS22, RNA in situ) PMID:14681479
- Farp1: (TS28, RNA in situ) PMID:16602821
- Syt6: (TS22, RNA in situ) PMID:14681479
- Nkain3 (Na+/K+ transporting ATPase interacting 3): (TS28, RNA in situ) PMID:16602821
- Ranbp1: (TS28, RT-PCR) PMID:14614146; (TS28, immunohistochemistry) PMID:14614146
- Zscan22: (TS28, RNA in situ) PMID:16602821
- Prkar1b: (TS22, RNA in situ) PMID:14681479; (TS28, RNA in situ) PMID:16602821
- Hes3: (TS22, RNA in situ) PMID:14681479
- Htr1d: (TS28, RNA in situ) PMID:16602821
- Srpk1: (TS22, RNA in situ) PMID:14681479
- Drd2: (TS28, RNA in situ) PMID:16602821; (TS22, RNA in situ) PMID:14681479
- Cdc6: (TS28, RNA in situ) PMID:16602821
- Mettl2 (methyltransferase 2, methylcytidine): (TS28, RNA in situ) PMID:16602821
- Rnf128: (TS22, RNA in situ) PMID:14681479
- Smc4: (TS22, RNA in situ) PMID:14681479
- Enpp5: (TS28, RNA in situ) PMID:16602821
- Zeb1: (TS28, RNA in situ) PMID:16602821
- Csnk1d: (TS28, RNA in situ) PMID:16602821
- Tomm70a: (TS22, RNA in situ) PMID:14681479
- C1galt1: (TS22, RNA in situ) PMID:14681479
- Cdon (cell adhesion associated, oncogene regulated): (TS28, RNA in situ) PMID:16602821
- Slc2a12: (TS22, RNA in situ) PMID:14681479
- Man2b1: (TS22, RNA in situ) PMID:14681479
- Ndufb11: (TS28, RNA in situ) PMID:16602821
- Cryge: (TS28, RNA in situ) PMID:16602821
- Napa: (TS28, RNA in situ) PMID:16602821
- C130023C23Rik: (TS28, RNA in situ) PMID:16602821
- Prox1: (TS28, RNA in situ) PMID:16602821
- Pdk3: (TS22, RNA in situ) PMID:14681479
- Pou3f4: (TS28, RNA in situ) PMID:16602821; (TS22, RNA in situ) PMID:14681479
- Olfm1: (TS28, RNA in situ) PMID:16602821
- Foxp2: (TS28, RNA in situ) PMID:16602821; (TS28, RNA in situ) PMID:12687690; 2 more
- Slc67a1: (TS22, RNA in situ) PMID:14681479
- Farp2 (FERM, RhoGEF and pleckstrin domain protein 2): (TS28, RNA in situ) PMID:16602821
- Slc4a3: (TS22, RNA in situ) PMID:14681479
- Cspg5: (TS28, RNA in situ) PMID:16602821
- Mpl: (TS27, immunohistochemistry) PMID:20667107; (TS28, immunohistochemistry) PMID:20667107
- Frzb: (TS22, RNA in situ) PMID:14681479
- Ehf: (TS28, RNA in situ) PMID:16602821
- Ppfia1: (TS28, RNA in situ) PMID:16602821
- Calu: (TS28, RNA in situ) PMID:16602821
- Pmel: (TS22, RNA in situ) PMID:14681479
- Cnr2: (TS28, RNA in situ) PMID:16602821
- Ctsa: (TS22, RNA in situ) PMID:14681479
- Bnip3: (TS28, RNA in situ) PMID:16602821
- Lamp2: (TS28, RNA in situ) PMID:16602821
- Pygb: (TS22, RNA in situ) PMID:14681479; (TS28, RNA in situ) PMID:16602821
- Cdk6: (TS28, RNA in situ) PMID:16602821
- Thrsp: (TS28, RNA in situ) PMID:16602821
- Atp6v0c: (TS22, RNA in situ) PMID:14681479; (TS28, RNA in situ) PMID:16602821
- Btf3: (TS22, RNA in situ) PMID:14681479
- Pign (phosphatidylinositol glycan anchor biosynthesis, class N): (TS28, RNA in situ) PMID:16602821
